Organism: Homo sapiens
Source: Enrichr library Orphanet Augmented 2021
Set type: genes associated with a disease
Resource: http://www.orphadata.org/

Genes (101):
GADL1 MYMK KLHL41 CSRP3 TNNT3 ASB15 TRDN RAPSN LMOD2 LDB3 FGF6 RYR1 PRKAG3 MYBPC2 MYOD1 APOBEC2 KCNA7 CACNG1 AGBL1 CKMT2 ASB4 COX6A2 MYL2 KLHL40 NEB
KBTBD13 MYF6 SPATA31G1 MYL11 CASQ2 TRIM72 HJV YIPF7 VGLL2 ZNF106 NRAP MYH7 SGCA ATP2A1 MYO18B MYL1 CASQ1 MYF5 LRRC14B MYH8 CHRNG MYH1 SRL C10orf71 CHRNA1
MYBPC1 CDH15 NOS1 TNNC2 ENO3 STYXL2 RYR3 MYOG SMTNL1 DUSP13B XIRP2 DHRS7C MYH3 ASB10 STAC3 IDI2 RPL7P3 AMPD1 DUSP29 FBXO40 SCN4A MYH2 ABRA PYGM MYOM3
XIRP1 PPP1R3A OBSCN CACNA1S ATP1B4 MSS51 SLN SRPK3 LRRC30 LMOD3 ASB5 CAV3 MRLN CCDC141 SMPX SYNPO2L UNC45B METTL21C CKM SMYD1 MYH7B TNNI1 TTN RPL3L CHRND
ART1

Gene list: Lethal multiple pterygium syndrome ORPHA:33108
